Transcription factor: GLIS2 (GLIS family zinc finger 2)
Species: Homo sapiens
Database: DoRothEA, low-confidence levels D and E
Confidence scale: A (highest, curated) to E (lowest, predicted from motifs or co-expression)

Confidence E, positive mode of regulation (1112):
BEND6, RARA, CSRP1, MAP7D1, KLC2, PCGF2, MXRA7, BGN, FOSL1, PCDHB7, PDIK1L, RASL12, CERS1, PPP2R2C, CAVIN1, FLOT1, GGPS1, MXRA8, PSMD6, CRIP2, COL18A1, UBTD1, CNN3, SLC4A2, CAMKK2,
CYTH3, SLC7A8, FLOT2, CRIP1, GNL3L, PDCD4, SHFL, SOHLH1, RRBP1, TSNAXIP1, CDC42, RAI1, PLEKHH3, TGFB3, RGMA, LOXL2, PTP4A3, TTF2, PXDC1, TRIM47, RILPL1, CPEB2, TTYH3, TGIF2, LTBP2,
RER1, SLCO4A1, LGALS1, EEIG1, C1orf198, RFX2, DOK1, FHL3, GAL, COL14A1, ECM1, PPP1R12C, LTBR, VAMP5, ADRA1B, PTPA, MMUT, DCHS1, S1PR2, FBH1, TMEM184B, ADGRE5, RHOC, TGM2, RUBCN,
SH3RF3, AHDC1, PMVK, FGFR1, GRIK4, EBF4, POLR1E, NRG1, AANAT, FBXO17, ZNF503, ACAA2, PDGFB, TSPAN11, NDFIP2, HTRA3, ARID5A, SLC39A4, SERTAD2, MNX1, DLK2, LRRC4B, COL8A2, EHBP1L1, CHST3,
KLF13, BRDT, WNT9A, RAI14, NMB, SCN1B, AKAP8, B4GALNT1, NLGN2, CDC42EP5, SLC22A3, ITM2C, WNT3A, GABRD, CYP21A2, STMN3, KIF1A, KCTD1, TGFB1I1, NLRC3, CHST14, CLEC11A, CERS5, ST3GAL2, SULF1,
SUV39H2, PLEKHO2, FGF7, REPIN1, CRMP1, CRISPLD1, CDC42EP2, VAT1L, GNAI2, PRRX2, IL17D, SMO, RUSC1, WDR90, S1PR1, RARRES2, CCDC28B, TRIM2, NBL1, MSI2, ARMC9, IGFBP6, CHST1, OBSL1, ZNF428,
ZNF219, AOC3, CORO2B, SNX33, TNXB, BAD, GTPBP2, KEAP1, SDC3, TAGLN, SH3PXD2A, NUTF2, ZFP36L2, BIN1, NACAD, TMC6, KLF16, ZNF385A, GPSM1, SOBP, ZNF398, NUMBL, KIRREL1, SRRM3, PHETA2,
ADAMTS2, LRRC75A, NOL4L, TRIM34, CMKLR1, ACHE, JARID2, GCDH, RHBDF1, KCNK2, FKBP5, PLAU, LBH, IGFBP7, CDR2, NACC1, TMEM219, CSK, TLE5, ATP5PF, JMJD1C, VCAN, ADGRA2, PCBP4, EPHB2,
FGF18, HNRNPH1, TSPEAR, TPST1, DOK5, CHPF, PRDX1, C11orf24, ITGB4, MARVELD1, ATP4B, RADIL, KIFC3, ARFGEF2, SELENOW, SPTAN1, NDUFS1, COL7A1, TRHDE, VEZF1, KCTD17, FAM174C, HHIPL1, LOXHD1, GAREM1,
RASGRP2, ANTXR1, CCDC85B, SPIRE2, CDC42EP1, PLAT, LPCAT1, PINLYP, UNC5B, IFT43, MN1, MCCC2, BRWD1, LMNA, NFIA, RIPOR1, KIF7, TTC9B, SOD3, TLN1, TLE2, COL9A1, TSNARE1, DENND4C, SYNE1,
TNFAIP2, ADGRB2, ZSWIM4, CDR2L, RGS16, ROBO3, C3orf18, PKN1, SLC12A5, ZC3H4, SEMA4C, DLGAP4, CCL21, ARL16, ZNF516, AZIN2, MRPL21, HCFC1R1, CHST6, DOK4, MRGPRF, RTL8C, PCSK7, LMLN, FAM81A,
GDI1, FAM89B, SEMA3B, SPHK1, ARHGAP27, ATXN7, GLI2, ADAMTS7, DBN1, ITGB5, LEKR1, THOC7, GLB1L2, CC2D1A, VAV2, SAMD14, RAD51D, CSF1, TMCC2, GMDS, KCNH8, GNA14, COL8A1, DNAH2, LAYN,
CABP1, TSHZ2, ANKRD13D, FAM120C, SEPTIN5, NFKB2, WDR87, CHRD, SLC26A11, CTSK, CNTFR, IFI6, MSX1, DUSP8, CTXN1, SLC6A9, CERCAM, PTK2B, TRIP10, PLEKHA7, MCF2L, SLC25A30, TSPAN9, MDFI, FMOD,
CNRIP1, TIMP2, NKAPD1, RTN4RL2, EIF4G3, CGB7, MXRA5, NEK6, COL1A2, WIZ, CBX6, LOXL4, PLCD3, SLC25A35, DOCK8, EMP3, GLIPR2, CES2, GNAL, TRMT61A, ARHGEF2, HSD11B2, MCAM, PTCH2, MIS12,
PDLIM3, CNTNAP1, NAB2, MGAT1, GGTLC2, ARTN, ERCC2, AQP1, TPM2, CCN4, RBM38, FCHO1, FLNA, UBTF, FBXO34, CMIP, GPR161, ANGPTL2, IL17RD, GRK5, GGTLC1, NELFA, DPT, SSBP4, CRTC3,
CDON, DHTKD1, SAMD11, RHOQ, B4GALNT4, SERPINE2, MAFK, PTHLH, NENF, EXTL3, NKX1-2, FBXO43, ANKDD1A, COL1A1, PCOLCE, MCUB, PKIG, KLF11, SFRP4, NR4A1, DVL1, COPRS, CCDC80, CGNL1, DKK3,
CTH, VKORC1, BAHCC1, CAPN5, PFN2, CASP7, MMP23B, MSC, ARAP1, PNKD, IGSF3, MSN, ARHGEF40, ABR, COL5A1, USH1G, PLXNB2, REEP2, WNT4, CD151, ANKRD16, DACT1, FAM117B, TCF4, DLG4,
STING1, DMPK, HABP4, RAB3IL1, LRRC49, SLC39A1, RASD2, PPP1R18, CLN6, MLX, COL12A1, ARHGEF25, TYMP, TLE4, NGF, NCOA7, MLLT1, PRND, MCCC1, SLC39A11, CPXM2, COL27A1, MFAP4, MLXIP, DCAF5,
ACTB, TPPP3, FLNC, GJC2, LGI2, TBCB, ASPN, C7orf33, L3MBTL4, NGLY1, SLC12A4, RASA3, GPR153, MRAS, ENO2, LSM2, KANK2, SCARA3, EGFLAM, OAZ2, NAV1, ZNF200, ADAMTS12, DDAH2, CX3CL1,
DEXI, SHF, EFS, ARHGAP23, PLEKHO1, C1QTNF2, DENND2B, NACC2, CTHRC1, B4GALT2, C1orf53, MPZL1, SIPA1, PLPPR2, PLEKHA4, MYO9B, SCMH1, S100A6, ADRA1D, MYO15A, GRHL1, DAB2IP, CREB3, PTGIR, MAD2L2,
GNB3, VPS37B, TGFB1, PTMS, CAVIN3, SLC12A7, GMNN, GOLM1, ROR2, ARFGEF3, CD34, SLC29A1, PKNOX2, NRXN2, FOXJ3, MAOA, KIRREL3, PGF, AOPEP, MMP15, TSPAN7, LHFPL2, PRDM16, DRC9, CSDC2,
EPS8L2, NDRG4, CHMP6, A4GALT, HOXB2, MFAP2, TCF3, FGD5, THY1, ANKAR, SLC15A3, GYPC, INAFM1, SPARC, SLC35F1, GINS4, KIZ, ANKRD17, PTGFRN, SKI, IER5L, CALCOCO2, GSE1, FLVCR2, TBXA2R,
GRIK5, MAP1A, PRR5, RBPMS, SPINDOC, CCDC102A, CHST10, CLPX, UHRF1, DPYSL3, ARL15, GDNF, ANKRD13B, LY6E, TAPBP, SYNPO, RCN3, MMP17, KCNE4, CD81, HDAC7, GDF11, RRAS, KDM2A, B3GAT3,
ISG15, DPYSL2, ISYNA1, PACS1, DNMT3L, TNFSF12, MAPK8IP1, ATP8B2, SNAPC2, SOX8, HEXIM2, USP31, BCORL1, GPRC5C, POMK, FAM20C, KIAA1614, ST6GALNAC6, WFIKKN2, CHODL, RBMS2, GPR176, COL15A1, MEMO1, SORCS3,
TRIM8, HGS, MCPH1, NKX6-3, DENND2A, SCARF2, TRAM2, GPR162, COL6A2, SRGAP2B, ZC4H2, RNF24, ARHGEF10L, SFXN3, CRABP2, KRT19, SHISAL1, FN1, PML, NCKAP5L, VASH1, ZSWIM7, MIR1915HG, SGCA, SMAD7,
SYNJ2, WNT16, GCK, JAM3, KRT5, GJB2, GPSM3, EVA1B, KIAA1755, H1-0, MYL6, EMILIN1, NELL1, LRP1, CLIP2, TSHZ3, RAB34, SMS, ADAMTSL2, ISLR, EFEMP2, GMEB2, PHLDA3, GRAMD1A, HAUS7,
LRFN4, PKDCC, STX1B, LARP6, PLCB3, SEPTIN8, MVP, SLC51B, ZBTB46, FAM110B, ITSN1, DCN, TSPAN15, BEX4, COMMD7, CUEDC1, TYRO3, NME4, TNS1, ZFP92, AHCTF1, SUGCT, ITGB1, UNC45A, MEIS3,
RASGEF1C, ARL2, CDH2, RPN1, B3GNT7, C2orf42, SMIM29, PDGFRL, DBNDD2, SAMD4A, MAP3K11, NFATC1, CSRNP2, SHISA5, CYGB, AK1, FKBP10, PELP1, AMPD2, WTIP, MED22, PI16, SPRED1, DZIP1, BRSK2,
VWA1, GRIN3B, LYRM2, WFDC1, BOK, PAQR9, HEYL, USP35, RNF225, TMPRSS4, NOM1, ARHGAP22, LCOR, HSPA12A, PPP1R9B, C1orf174, FBLN1, MAD2L1BP, AGAP1, KIAA0513, NRSN2, DUSP5, VOPP1, SLC6A19, P3H3,
RARG, ZCCHC24, KCNN1, PDLIM7, ZNF696, FEZ1, MYO1C, PDLIM2, OAF, PARK7, PLPP7, PDLIM4, KLHDC8B, CUL7, ARPC1B, WDR86, CHD4, MRC2, STX1A, PRELID3A, MSANTD3, LRRC32, MMP11, RNF112, LOXL3,
PDGFA, TMEM54, ZNF703, BOC, CCDC9, PALM, SLC39A13, BAZ1A, HIC1, NHSL3, STXBP1, MICALL2, RELA, PLXNA1, PRAF2, B3GNT9, NOTUM, CCDC136, DCLK2, RANBP10, LAG3, RAB11FIP3, GPR173, FGF1, ZBTB47,
EPHX4, ETV4, ZYX, MTSS2, MBP, SLC35E1, TRABD2B, SCO2, LIX1L, SEMA4B, MSLN, GAP43, SYDE1, COL4A2, KAT2B, GLT8D2, C1orf216, TMEM200B, EFHD2, MAGED1, TRIM13, PIEZO1, YWHAH, INHBA, SEPTIN9,
MYH9, THBS2, CABLES1, FGFRL1, HIP1R, ST3GAL4, CDK10, PMEPA1, HLF, CHRND, VPS4B, FZD8, POGLUT2, IRF5, PITPNM3, CREB3L1, ABL1, SH3GL1, CAMTA1, PEA15, BDH1, FAM43B, NINJ1, SRF, JUN,
CLSTN3, FBN2, TCIRG1, SRGAP2, ACSL6, PLAC9, MAPK8IP2, GNA12, PLXND1, IFNAR2, CNPY4, MCRIP1, EXT1, IFITM3, SEC24D, ZFTA, GPC4, ALX3, CCDC8, PLEKHG2, TEAD3, PPFIA2, FOXS1, FSCN1, KIF13B,
ZNF326, SLC19A1, NCAM2, MAN1C1, NIBAN2, WNT11, CCM2, CCL2, CCL22, TFEB, IGFBP4, ACTN1, BACH1, FSTL3, RASSF2, CPT2, ADAM19, VSIR, GFPT2, PIP5K1C, CDT1, FOXP4, LZTS2, NRGN, BIRC5,
ARSJ, RAD51C, RAB11FIP5, KAZALD1, FAM89A, LMNB2, CADM3, PCP4L1, CXCR4, PTCHD1, DOCK9, KDM4B, KCNMB4, LRP3, GATA2, STX16, CPNE5, SLC22A17, P4HA2, EHD1, MAGEH1, FADS3, FYTTD1, RAB32, KCNK15,
HSPB8, MED30, PDZD4, NCS1, TUBB6, CXXC5, TRIM36, TEAD2, GAS6, BRSK1, BEAN1, BCAR1, GSN, LAMA5, TAFA5, ARVCF, DNAAF9, AEBP1, BICC1, AGPAT4, TGIF1, CMTM7, ZBTB39, LPCAT3, PTCH1,
SMARCD3, PLXNB1, HSD3B7, ADORA2B, CHD3, SLC31A2, HSF4, NCOA5, P3H4, MGP, CACNB3, LSP1, ARID4B, LCAT, ATP2A2, CFAP99, NAPA, CACNA1C, TBKBP1, ATN1, ESR2, PAGR1, WDR1, TIPE3, FAM219A,
PHLDB1, SPACA6, MEIS1, AFAP1, GALNT16, HTRA1, TSPAN4, LPIN1, TMEM121, ZNF71, LASP1, KMT5B, GAS7, KCNN3, TFE3, FSD1, FOXC2, MINDY4, HOMER3, SNPH, RUSC2, PDE1C, ATP2A1, AGRN, KCNJ12,
TGFB2, COL6A1, ECSCR, COX7A1, VWA5B2, CARD19, PRPH2, SV2A, FGD1, PIH1D2, NKX6-1, FKBP8, CCR10, PCDHGA6, CIC, LOXL1, DACT3, PDGFRB, CYS1, KCNQ1, ZNF423, INMT, MAP7, HS6ST2, EMILIN2,
TMSB4X, RBL1, PITPNM2, TLCD5, SORBS3, SPRY4, CXCL3, PRICKLE1, RNF11, VEGFB, ZNF853, ADAMTS8, PCNX2, FHIP2B, ST6GALNAC4, CD276, ITGA3, NFATC3, FMNL3, FAM131B, ATP2A3, ACBD4, CCND2, PTBP1, DOCK6,
KCTD2, ARSI, HRH1, KDELR3, OSBPL9, ARHGEF17, TIMP1, COLGALT1, SLC9A3, ZNF273, FBLIM1, TPBG, DDX3X, PLEC, CMTM3, ARHGEF10, CD99L2, CALHM2, MED17, CPQ, CYB5R3, JDP2, MYL9, SORCS2, KLHL29,
TEKT2, TEX14, EDAR, BCL7C, TMEM240, ATOSA, FAIM2, TAL1, SLC43A3, SIPA1L3, RHOJ, LRRN4CL, LRRC75B, ZFAND5, VIM, PPP2R5B, NRM, VASN, NAT14, TM6SF1, EFNB1, NGFR, SMIM10L2A, SSH1, SLC2A11,
SGSM2, ANO1, PTGIS, APBB1, TMEM132E, SLC16A2, TAGLN2, DENND5A, TCF7L1, TRIOBP, SERPINH1, LTBP4, NFASC, LTBP3, TMEM190, OSBPL5, CDH11, TMEM170B, FNDC4, HTT, DNAJB9, UAP1L1, PRXL2B, NAALADL1, GUK1,
P3H1, NBEA, SFRP2, PDE4A, SLC33A2, HSPA12B, KCNJ2, KLF10, SYNDIG1, DHRS3, DCAF12L1, FAAP20
